# regulation of synaptic vesicle docking

Organism: Homo sapiens
Source: SynGO expert annotations, shown on human orthologs

Genes annotated directly (3):
- SEPTIN5 (septin 5): (Intact tissue, Genetic transformation, Whole-cell patch clamp) PMID 20624595
- CAMK2A (calcium/calmodulin dependent protein kinase II alpha): (Intact tissue, Genetic transformation, Electron Microscopy, Field recordings) PMID 17660813
- STXBP5 (syntaxin binding protein 5): (Intact tissue, Genetic transformation, Electron Microscopy) PMID 16895441

Identifier: GO:0099148
Parent terms: under synaptic vesicle docking
